Organism: Sus scrofa
Source: Gene Ontology annotations
Aspect: biological process
Evidence codes: IEA electronic annotation

Genes annotated directly (1):
- SH2B3 (SH2B adaptor protein 3): involved in, IEA

GO term: monocyte homeostasis
The process of regulating the proliferation and elimination of monocytes such that the total number of monocytes within a whole or part of an organism is stable over time in the absence of an outside stimulus.
Identifier: GO:0035702
Parent terms: is a leukocyte homeostasis; is a myeloid cell homeostasis
